ZNF248 (zinc finger protein 248)
Homo sapiens, GTRD 20.06

Method: at least one ChIP-seq meta-cluster of the factor in the promoter, -1000 to +100 bp from the transcription start site

Bound genes (5):
NFILZ, RN7SL754P, RPS15AP28, TRAV12-1, TRPM4
